# dol-p-man:man(8)glcnac(2)-pp-dol alpha-1,2-mannosyltransferase activity

Organism: Homo sapiens
Source: Harmonizome dataset GO Molecular Function Annotations 2015
Set type: molecular function

Catalysis of the reaction: alpha-D-man-(1->2)-alpha-D-Man-(1->2)-alpha-D-Man-(1->3)-(alpha-D-Man-(1->2)-alpha-D-Man-(1->3)-(alpha-D-Man-(1->6))-alpha-D-Man-(1->6))-beta-D-Man-(1->4)-beta-D-GlcNAc-(1->4)-D-GlcNAc-diphosphodolichol + dolichyl D-mannosyl phosphate = H(+) + alpha-D-Man-(1->2)-alpha-D-Man-(1->2)-alpha-D-Man-(1->3)-[alpha-D-Man-(1->2)-alpha-D-Man-(1->3)-(alpha-D-Man-(1->2)-alpha-D-Man-(1->6))-alpha-D-Man-(1->6)]-beta-D-Man-(1->4)-beta-D-GlcNAc-(1->4)-D-GlcNAc-diphosphodolichol + dolichyl phosphate. (Gene Ontology, GO_0052918)

Genes (1):
- ALG9 (ALG9 alpha-1,2-mannosyltransferase)

Link: http://amigo.geneontology.org/amigo/term/GO:0052918
